GO term: negative regulation of hydrogen peroxide biosynthetic process
Species: Rattus norvegicus
Database: Gene Ontology annotations
Description: Any process that decreases the rate, frequency or extent of hydrogen peroxide biosynthesis. The chemical reactions and pathways resulting in the formation of hydrogen peroxide (H2O2), a potentially harmful byproduct of aerobic cellular respiration which can cause damage to DNA.
Identifier: GO:0010730
Synonyms: negative regulation of hydrogen peroxide biosynthesis
Parent terms: is a negative regulation of hydrogen peroxide metabolic process; is a regulation of hydrogen peroxide biosynthetic process; is a negative regulation of reactive oxygen species biosynthetic process
Regulates: negatively regulates hydrogen peroxide biosynthetic process
Aspect: biological process
Evidence codes: IMP mutant phenotype; ISO sequence orthology

Genes annotated directly (6):
- Ctns (cystinosin, lysosomal cystine transporter): involved in, IMP PMID:26482480
- Cycs (cytochrome c, somatic): involved in, IMP PMID:21410437
- Fyn (FYN proto-oncogene, Src family tyrosine kinase): involved in, IMP (occurs in cardiac muscle cell; occurs in mitochondrion; occurs in cardiac muscle cell; occurs in endoplasmic reticulum; occurs in cardiac muscle cell) PMID:27525436
- Mpv17l (MPV17 mitochondrial inner membrane protein like): involved in, ISO
- Prl (prolactin): involved in, ISO
- Stat3 (signal transducer and activator of transcription 3): involved in, IMP PMID:23590160
